Organism: Homo sapiens
Source: Enrichr library Rare Diseases AutoRIF ARCHS4 Predictions
Set type: genes associated with a disease
Resource: https://amp.pharm.mssm.edu/geneshot/

Genes (200):
LRP1, ABCA2, ARHGAP21, PDZD4, HTT, NOP9, SGSM2, KCNJ10, MAPK8IP3, TEF, HIPK2, MADD, MTSS2, TECPR2, GIT1, PNPLA6, MAPK8IP1, HECTD4, ADAR, CIC, NDRG2, MAP1A, BLTP1, TBC1D9B, SIN3B,
SASH1, KDM5C, PTPRS, SEC16A, HUWE1, SEPTIN5, ATN1, TLN1, RERE, DNM2, TCF20, PICALM, GABBR1, SPTBN1, MTCL2, SMG5, NEURL4, HCN2, PKD1P1, LGI3, MYH9, VPS13D, DLG4, DDX17, PTGDS,
DNAJB2, WDFY3, ARHGEF12, SMG1, FAM168A, NPIPA1, UPF1, RP11-958N24.1, BCL2L2, MAPK1, MBP, RAB5B, CHD3, PTPN23, DGKZ, TAOK2, CSRP1, MEGF8, ADD1, CAMTA2, KDM3B, CLIP2, ZC3H7B, LARP1, PLCG1,
PLXNB3, DAB2IP, SBF1, INTS1, ABR, FOXO4, UBR4, SNRNP70, RALGDS, BLTP2, LMTK2, NOTCH2, AP2B1, ARHGEF25, ASPNAT, TNPO2, WBP2, ABL1, IGF2R, ANO6, TRIP12, UTRN, GNB1, NCS1, PRPF8,
NUMA1, USP24, ACAP3, SRCAP, SEPTIN4, TGOLN2, CALM3, AP3D1, TOM1L2, ACIN1, PLEKHM2, LENG8, GAS2L1, CABIN1, TRRAP, PPP3R1, MTPN, FAM120A, SPTAN1, GPRC5B, APP, AHNAK, MACF1, DENND5A, TNK2,
MYCBP2, PI4KA, SUPT6H, SLC25A23, ZSWIM8, PPP1R9B, MINK1, GNA11, ATXN7L3, MCM3AP, MPRIP, MTURN, SREBF2, INF2, HDLBP, NACC2, CDC42BPB, THRA, SYNGAP1, SKI, ZNF592, NCOR2, PKD1, SPTBN2, ATP2A2,
COBL, DAAM2, ITPK1, ZBTB4, BRSK1, CDK18, SORT1, PACS2, UBE2H, NR2C2, ARHGEF11, LYNX1, TPPP, NFE2L1, ANKH, HERC2, DYNC1H1, WNK1, ARHGAP35, RNF11, PRR12, SIK3, PRRC2B, BTBD2, NFIX,
TBC1D2B, PIP5K1C, AGPAT3, TRAPPC10, GTF2IP4, WDTC1, PRRC2A, CARNS1, PLEKHB1, TRIO, ZCCHC24, HIRA, GTF3C1, MARF1, MAP4, CTIF, HAPLN2, STRN, ADORA1, FAM168B, ZER1, ADGRB2, NDST1, SRRM2, DGCR2

Gene set: PHACE syndrome
